# neurofilament

Organism: Macaca mulatta
Source: Gene Ontology annotations
Aspect: cellular component
Evidence codes: IBA biological aspect of ancestor; IEA electronic annotation

A type of intermediate filament found in the core of neuronal axons. Neurofilaments are heteropolymers composed of three type IV polypeptides: NF-L, NF-M, and NF-H (for low, middle, and high molecular weight). Neurofilaments are responsible for the radial growth of an axon and determine axonal diameter.

Genes annotated directly (1):
- NEFH (neurofilament heavy chain): is active in, IBA | located in, IEA

Genes annotated directly: located in, IEA (4):
CLDN11, INA, LDLRAP1, NEFL

Identifier: GO:0005883
Synonyms: type IV intermediate filament
Parent terms: is a intermediate filament; part of cytoplasm
